DIBUTYLTIN DICHLORIDE
Homo sapiens, DSigDB

Evidence: PubChem bioassay activity

Targets (9):
- AR (androgen receptor): Ratio Potency (uM) 0.0297324 uM; Ratio Potency (uM) 0.0952428 uM; AR Potency (uM) 0.131702 uM; Potency 0.2169 uM
- CYP19A1 (cytochrome P450 family 19 subfamily A member 1): Potency 0.1723 uM; Potency 0.6943 uM
- ESR1 (estrogen receptor 1): Ratio Potency (uM) 0.0180536 uM; Ratio Potency (uM) 0.156855 uM; Potency 0.6917 uM; Potency 0.7861 uM
- HSPB1 (heat shock protein family B (small) member 1): Ratio Potency (uM) 15.4845 uM
- NFE2L2 (NFE2 like bZIP transcription factor 2): Ratio Potency (uM) 0.0310121 uM; Potency 1.9331 uM
- NR3C1 (nuclear receptor subfamily 3 group C member 1): Potency 15.8489 uM
- PPARD (peroxisome proliferator activated receptor delta): Potency 3.9811 uM; Ratio Potency (uM) 5.4941 uM; Ratio Potency (uM) 13.9797 uM
- RXRA (retinoid X receptor alpha): Potency 3.9811 uM
- VDR (vitamin D receptor)
